# CHOP-ATF4 complex (GO:1990617)

Organism: Homo sapiens
Source: miEAA, GO Annotations indirect mature

microRNAs (12):
- hsa-miR-96-5p
- hsa-miR-211-5p
- hsa-miR-7845-5p
- hsa-miR-214-3p
- hsa-miR-196b-5p
- hsa-miR-5692a
- hsa-miR-1283
- hsa-miR-135a-3p
- hsa-miR-633
- hsa-miR-335-5p
- hsa-miR-4645-3p
- hsa-miR-342-3p
